DMRT1 (doublesex and mab-3 related transcription factor 1)
Homo sapiens, ChEA3 tissue library, heart

Content: genes co-expressed with the factor in samples of this tissue

Co-expressed genes (300):
GPR87 CAPN12 CLDN10 ATP12A B3GNT4 CIMIP2A HOXA13 RPL10AP6 FOXQ1 APOC1P1 RP11-758I14.3 MMACHC RP11-290O12.1 PRAC1 MTATP8P1 DEGS2 POU5F1B S100Z FSCN3 P2RX5-TAX1BP3 RSPH9 NACA4P TFAP2A CCDC74BP1 ATP6V1C2
TTC22 RPL23AP61 RNASEK-C17orf49 AC009245.3 GPR37L1 RPL23AP57 GATC SH2D7 PABPC3 ERN2 NKAIN4 RP11-341N2.5 RPS28 RP11-468E2.2 DOC2A GTF2IRD1P1 RSPO2 EME1 RAD9A SLC19A1 CLDN22 NEUROD1 PDZD7 DDTL CNTD1
CMTM7 RPS19 CTD-2192J16.22 SYCE1L MED15P9 PITX1 SNX22 RPS2P7 LDLRAD2 EIF5AL1 RP11-312J18.5 FOXP3 CATSPERH CXCL14 B3GAT2 P2RY11 RPS27A RP11-356M20.2 PSMC1P10 RPL23AP31 BRF2 KMO RPS2P55 CST4 C1orf56
CENATAC GPR83 RP1-292B18.1 CENPW HPGD CRH RP1-296G17.3 CCDC152 RPLP1 RPL37A SDR16C5 ZBED2 AP000568.2 SNRPF RPS23 SYCP3 RPL17-C18orf32 HPCA EGFL8 SLC30A8 GRIN3B RPL31P11 RP11-804M7.1 RP11-179A10.2 TBCA
CLEC1B RNF39 KLLN GCC1 CABP7 CTB-96E2.2 DLX5 GS1-309P15.4 PFDN4 RPS14 DEFA6 SNRPB2 S100A14 GSTA3 RPL12P13 RPL23AP38 RPL36A MAGEA3 CLUL1 RP11-350G24.2 NEUROD2 EGFL6 HMGN1P38 PRICKLE4 GS1-393G12.13
NR1I3 TVP23A PLD4 RP11-38O23.4 PDGFA XAGE2 RPL34 TXNDC17 NAP1L1P3 CCN6 NLRP8 RPL38 RP5-928E24.4 HSH2D HMGB1P5 TMEM92 RPL21P134 NUDT17 RP11-529J17.3 DMRT3 DAQB-143M3.10 NODAL UNC93A KLK2 C5orf63
SEM1 PROSER2 EEF1A1P25 RPA3 PCMTD1P7 EIF2S2P3 DMRTA2 TRMT112 LRRC75A TPM4P1 BEX5 RP11-561B11.2 AMZ2P1 RPSAP48 GGACT EPSTI1 SST IL18BP HOXD13 FIMP1 PHLDA2 FGF23 TNIP3 NECTIN4 XCL1
SPDYA CAMLG CTSE CASKIN1 RPL37 SNX6P1 TNFSF15 PCMTD1P2 RPS3 SNRPG DPP10 CNIH4 PCDH11Y WNT16 RPL35A RP11-435I10.4 TREH GATA3 RP11-112J1.1 PTRHD1 SLC6A15 AL928654.7 PLAC8 NOG OCIAD2
NUCKS1P1 RPL31 RP11-366M4.1 AJAP1 DLX6 TMEM229A SLC4A5 HOXD11 RPSAP4 AC005795.1 XXBAC-BCX105D18.9 KCNK12 RASSF6 RPS26 GLCCI1 RPL31P63 NSA2 CLVS1 RP11-486M3.3 ARSG PNRC2P1 ZNF736P9Y NSUN5P2 SPAG8 RIMS2
RPS6P12 PHYKPL FAM133DP FGF20 ST13P12 AGBL5 CTC-479C5.12 ARG2 TMA16 CTD-2062F14.2 MCMDC2 RPL41 RP11-367E12.4 CETN3 SCML2P1 COMMD6 SUPT3H ZNF428 MARVELD2 AICDA PPT2-EGFL8 LYPD4 TFPI2 ECEL1P2 RPS21
PTCD1 RPL23AP46 SPATS2L PAGE4 TMEM79 XKR6 RP11-49K24.6 CYRIB SETD6 AC133965.1 PRSS16 RP11-1099M24.7 LSM8 BOLA2 RPS6P22 OXGR1 TOMM20L CALY SC22CB-1E7.1 RBIS PCDHA12 MNX1 PCDHA1 TMA7 RPL27A
RP1-190J20.2 SNRPD1 EIF2S2 RP11-315D16.2 NCR1 POLR2E EMX1 ANKS1B GGTLC2 DLX3 UPF3AP2 CALML4 AC010733.5 SERP1 TMEM200B PCDHA5 SMAGP RPS10P20 GSTA2 DPPA3 AARD RP11-253E3.1 ARID3A GABRG2 C1D
